Set: PMC4438243-MCB.00013-15 zmb999100856so4.xlsx-Sheet1-Supplemental Table S3 Potential RIDD Targets That Contain One Or More IRE1 RNase Target Consensus Target Sequence ERN1
Species: Homo sapiens
Database: Enrichr library Rummagene kinases
Study: PMC4438243
Set type: gene sets mined from supplementary tables of open-access papers
Resource: https://rummagene.com/

Genes (56):
- CLSTN2 (calsyntenin 2)
- TLE5 (TLE family member 5, transcriptional modulator)
- STIM2 (stromal interaction molecule 2)
- PML (PML nuclear body scaffold)
- ABCB9 (ATP binding cassette subfamily B member 9)
- CTSF (cathepsin F)
- MRC2 (mannose receptor C-type 2)
- CDK2 (cyclin dependent kinase 2)
- ARHGEF40 (Rho guanine nucleotide exchange factor 40)
- TTC13 (tetratricopeptide repeat domain 13)
- ACTN4 (actinin alpha 4)
- MIB2 (MIB E3 ubiquitin protein ligase 2)
- RPN1 (ribophorin I)
- RASA3 (RAS p21 protein activator 3)
- CD44 (CD44 molecule (IN blood group))
- LDLR (low density lipoprotein receptor)
- SUSD4 (sushi domain containing 4)
- MGST3 (microsomal glutathione S-transferase 3)
- LRP10 (LDL receptor related protein 10)
- TIMP3 (TIMP metallopeptidase inhibitor 3)
- RTN1 (reticulon 1)
- POLA2 (DNA polymerase alpha 2, accessory subunit)
- WEE1 (WEE1 G2 checkpoint kinase)
- TAFA5 (TAFA chemokine like family member 5)
- FADS2 (fatty acid desaturase 2)
- MGAT4B (alpha-1,3-mannosyl-glycoprotein 4-beta-N-acetylglucosaminyltransferase B)
- BLOC1S1 (biogenesis of lysosomal organelles complex 1 subunit 1)
- NISCH (nischarin)
- ABCA3 (ATP binding cassette subfamily A member 3)
- SMARCC2 (SWI/SNF related BAF chromatin remodeling complex subunit C2)
- CPLX2 (complexin 2)
- XRCC1 (X-ray repair cross complementing 1)
- MCM7 (minichromosome maintenance complex component 7)
- ASAP1 (ArfGAP with SH3 domain, ankyrin repeat and PH domain 1)
- IGF2R (insulin like growth factor 2 receptor)
- RCN2 (reticulocalbin 2)
- GPD2 (glycerol-3-phosphate dehydrogenase 2)
- MMP24 (matrix metallopeptidase 24)
- LIMD2 (LIM domain containing 2)
- LRP1 (LDL receptor related protein 1)
- SUV39H2 (SUV39H2 histone lysine methyltransferase)
- TCF19 (transcription factor 19)
- MAN2B2 (mannosidase alpha class 2B member 2)
- CELF2 (CUGBP Elav-like family member 2)
- SULT4A1 (sulfotransferase family 4A member 1)
- CSPG4 (chondroitin sulfate proteoglycan 4)
- RPTOR (regulatory associated protein of MTOR complex 1)
- WARS1 (tryptophanyl-tRNA synthetase 1)
- SESN3 (sestrin 3)
- NINJ1 (ninjurin 1)
- PRKCA (protein kinase C alpha)
- XRN2 (5'-3' exoribonuclease 2)
- LMF2 (lipase maturation factor 2)
- MCM4 (minichromosome maintenance complex component 4)
- SLC25A17 (solute carrier family 25 member 17)
- TWIST2 (twist family bHLH transcription factor 2)
